Organism: Homo sapiens
Source: TFLink, small- and large-scale evidence

Targets (1723):
AARS1, AASDH, ABCA5, ABHD17B, ABRAXAS2, ACAD10, ACAD9, ACBD3, ACBD6, ACKR2, ACO2, ACOX1, ACSL3, ACTL6A, ACTR3, ACYP1, ADAR, ADARB1, ADAT2, AFF4, AGBL3, AHCTF1, AIG1, AIMP2, AKAP8L,
AKAP9, AKIRIN2, AKR1A1, ALAS1, ALCAM, ALG5, ALKBH2, ALKBH5, AMD1, ANAPC10, ANAPC15, ANAPC16, ANKHD1, ANKHD1-EIF4EBP3, ANKMY2, ANKRA2, ANKRD11, ANKRD13C, ANKRD13C-DT, ANKRD17, ANKRD26, ANKRD42, ANKRD49, ANKRD50, ANKRD54,
ANP32E, AOPEP, AP1AR, AP2A1, AP3S1, AP4E1, AP4M1, AP5S1, APAF1, APBA3, APEX1, APEX2, APRT, APTX, AREG, AREL1, ARF6, ARFIP2, ARGLU1, ARHGEF37, ARID1A, ARID4B, ARIH1, ARL1, ARL14EP,
ARL15, ARL3, ARL4D, ARL5A, ARL5B, ARL6IP1, ARMC1, ARPC1A, ARPC5L, ARRDC3, ASDURF, ASH1L, ASH2L, ASNSD1, ASPH, ATAD2B, ATF6, ATF7, ATF7-NPFF, ATF7IP, ATG10, ATG16L2, ATG3, ATG4A, ATG5,
ATM, ATP13A4, ATP5F1B, ATP5MF-PTCD1, ATP6AP1L, ATP6V1A, ATP6V1D, ATP6V1E1, ATP6V1G1, ATR, ATXN2, AURKA, AURKB, B3GALNT2, BAP18, BBS4, BCL2L13, BCLAF1, BECN1, BIRC2, BIRC3, BKGD, BLOC1S3, BLOC1S6, BMS1,
BOLA1, BORCS5, BORCS6, BORCS7-ASMT, BORCS8, BPGM, BPHL, BRAP, BRCA1, BRCA2, BRD8, BRIP1, BRK1, BRSK1, BST2, BTAF1, BTBD10, BTBD19, BTF3, BTG1, BTK, C10orf143, C11orf71, C11orf98, C12orf60,
C16orf46, C16orf95, C17orf75, C19orf38, C1orf174, C1orf74, C2orf42, C4orf33, C5orf34, C6orf62, C9orf40, C9orf72, C9orf85, CAAP1, CACYBP, CAD, CAGE1, CALM1, CALM2, CALM3, CALR, CALU, CAMK2D, CAMSAP2, CAMTA1,
CAND1, CAP1, CARD8, CARF, CARNMT1, CARS2, CBX3, CBX5, CCDC121, CCDC134, CCDC15, CCDC163, CCDC174, CCDC18, CCDC186, CCDC43, CCDC66, CCDC90B, CCNB1, CCNB1IP1, CCNG1, CCNI, CCNL1, CCT2, CCT6A,
CCT6B, CD46, CDC123, CDC20, CDC23, CDC25C, CDC26, CDC37L1, CDC42, CDC42SE1, CDHR3, CDIN1, CDK12, CDK13, CDK19, CDKAL1, CDKN2D, CELSR3, CENPBD1P, CENPF, CENPH, CENPK, CENPL, CENPP, CENPQ,
CENPU, CEP135, CEP192, CEP76, CEP89, CEP95, CFAP210, CFAP410, CGGBP1, CHAC2, CHD1, CHD8, CHEK2, CHMP2B, CHMP3, CHRAC1, CHTOP, CHURC1, CHURC1-FNTB, CIART, CIP2A, CITED2, CKLF, CKLF-CMTM1, CKS1B,
CKS2, CLDN6, CLHC1, CLIC4, CLIP1, CLK1, CLNS1A, CLPX, CLSPN, CLTA, CLTC, CMSS1, CMTR1, CNBD2, CNBP, CNGA1, CNOT1, CNST, COA5, COA6, COIL, COPA, COPE, COPG1, COPS2,
COQ10B, COQ7, COX15, COX18, COX20, COX5B, COXFA4, CPAP, CPNE1, CPSF2, CPSF6, CRADD, CRBN, CREB1, CREB3L4, CREBL2, CREG1, CRLS1, CRYZ, CS, CSE1L, CSF3, CSKMT, CSNK1A1, CSNK1G3,
CSRNP2, CSTA, CSTF1, CTC1, CTDNEP1, CTDSPL2, CTH, CTR9, CTU1, CUL7, CWC15, CXCL1, CXCL2, CXCL8, CYB5D1, CYCS, CYP20A1, CZIB, DAO, DCAF16, DCAF17, DCAF8, DCAKD, DCPH1, DCTN4,
DCTN5, DCUN1D3, DCUN1D5, DDIT4, DDX19A, DDX19B, DDX21, DDX39A, DDX46, DDX47, DDX49, DDX50, DEDD, DELE1, DENR, DERL2, DESI1, DESI2, DFFA, DGUOK, DHRS12, DHX15, DHX29, DHX36, DHX9,
DIAPH3, DIMT1, DIP2A, DLST, DMAC2L, DMTF1, DNAAF10, DNAJA1, DNAJB4, DNAJB9, DNAJC27, DNAJC3, DNAL1, DNPH1, DPH5, DPM1, DPY19L3, DPY30, DR1, DRAM1, DRAM2, DRC10, DRC8, DRG1, DRG2,
DSC3, DSE, DSG3, DSTYK, DTD2, DTL, DTWD1, DTYMK, DUS3L, DUSP1, DUSP12, DYNLT4, DYRK3, DZIP3, E2F3, EAF2, ECSIT, EEF1E1, EEF1E1-BLOC1S5, EEF2, EFNB1, EHHADH, EIF1, EIF1AX, EIF2A,
EIF2AK3, EIF2B1, EIF2D, EIF2S1, EIF3A, EIF3M, EIF4A1, EIF4A3, EIF4G2, ELMOD3, ELP6, EMC1, EMC2, EMC7, EME1, EMG1, EMSY, ENAH, ENDOV, ENOPH1, ENY2, EPM2AIP1, EPRS1, EPS8, ERAL1,
ERAP1, ERCC1, ERCC4, ERCC6L2, ERCC8, EREG, ERI2, ERP29, ERRFI1, ESF1, ESYT1, ETF1, ETV3, EXOC8, EXOSC10, EXOSC6, EXOSC9, EXTL2, EZH1, F8, FAM131C, FAM133B, FAM162A, FAM174B, FAM187A,
FAM227B, FAM234A, FAM53C, FAM81A, FANCL, FANCM, FARS2, FAS, FAU, FBRS, FBXL17, FBXO30, FBXO38, FBXO48, FBXO5, FCF1, FCHO2, FDPS, FDXR, FEM1A, FEM1B, FER, FGD6, FGFR1OP2, FH,
FHIP1A, FIS1, FLRT3, FLVCR1, FMC1, FNBP4, FNDC3B, FNIP1, FOLR3, FOS, FRS3, FSAF1, FSCN1, FUBP1, FUS, FYRD1, G3BP2, G6PC3, GABPB1, GABPB2, GADD45B, GADD45GIP1, GALK2, GANC, GATB,
GCA, GEMIN2, GEMIN6, GEMIN8, GINS1, GINS4, GIPC2, GLA, GLMN, GLO1, GLS, GMCL1, GMNN, GNL2, GNPAT, GOLGA4, GOLGA5, GOLGB1, GOLIM4, GOLPH3L, GOLT1B, GOPC, GORAB, GORASP2, GOSR2,
GOT1, GPATCH2, GPATCH2L, GPATCH3, GPATCH4, GPATCH8, GRK4, GRWD1, GSK3B, GSTZ1, GTF2A1, GTF2A2, GTF2E1, GTF2H1, GTF3C2, GTF3C3, GTF3C5, GTF3C6, GTPBP2, GUF1, GZF1, H1-10, H1-2, H1-3, H1-4,
H1-5, H2AC11, H2AC12, H2AC14, H2AC20, H2AC21, H2AC25, H2AC4, H2AC6, H2AC7, H2AX, H2AZ1, H2AZ2, H2BC11, H2BC12, H2BC13, H2BC14, H2BC15, H2BC17, H2BC21, H2BC26, H2BC3, H2BC4, H2BC5, H2BC9,
H3C1, H4C1, HACD2, HAGH, HAUS4, HAUS6, HBP1, HCFC1, HDAC4, HDGF, HDHD2, HEATR1, HECTD3, HELB, HELQ, HEMK2, HERC1, HERPUD1, HERPUD2, HES1, HEXIM1, HEXIM2, HIF1A, HIGD1A, HIGD2A,
HIKESHI, HJURP, HMGB2, HMGCS1, HMMR, HNRNPA0, HNRNPA3, HNRNPAB, HNRNPC, HNRNPF, HNRNPH2, HNRNPR, HNRNPU, HOMER1, HPS5, HPX, HSCB, HSPA4, HSPA5, HSPA9, HSPB1, HSPB6, HSPBAP1, HSPE1, HSPE1-MOB4,
HTATSF1, HUS1, HYCC1, IARS1, IBA57, ICE2, ID1, IDH1, IDH3B, IDI1, IER5, IER5L, IFIH1, IFT46, IGLV3-22, IL18, IL1A, IL23A, IL32, IL4I1, IL5, IL5RA, ILF2, ILF3, IMPACT,
IMPDH2, ING3, ING5, INO80, INTS13, INTS2, INTS6L, INTS7, IP6K1, IPO11, IPO7, IQCB1, IQGAP3, IRF1, IRF2BP2, IRF6, ISY1, ITGAV, ITGB3BP, ITGB8, ITPKC, ITPR1, IVNS1ABP, JAGN1, JKAMP,
JUNB, KANSL2, KAT14, KATNBL1, KCNK1, KCTD5, KDM1A, KDM4D, KDM8, KHDC4, KIAA0586, KICS2, KIF11, KIF14, KIF18B, KIF20A, KIF20B, KIF2C, KIF5B, KLHL18, KLHL23, KLHL27, KMT2E, KMT5C, KNTC1,
KPNA3, KPNA4, KRABD2, KRCC1, KRR1, KRT6A, KTI12, LACC1, LAMB3, LAMC1, LAMC2, LAMTOR2, LARS1, LCMT2, LDAH, LDLR, LIAS, LIMS1, LIN7C, LIPT1, LIPT2, LLPH, LNP1, LPXN, LRP6,
LRPPRC, LRRC28, LRSAM1, LSM8, LTAP1, LUC7L, LUC7L3, LYRM2, LZIC, MAD2L1, MAGOHB, MAML1, MAN1B1, MANBAL, MANF, MAP2K7, MAP3K12, MAP3K13, MAP4K1, MAPDA, MAPK1IP1L, MAPKAPK5, MARCHF7, MARCHF8, MAT2A,
MATCAP2, MBD3L1, MBD4, MBD6, MBTPS2, MCM10, MCMBP, MCRS1, MCTP2, MDH1B, MDH2, MDM4, MDN1, MED1, MED16, MED17, MED18, MED21, MED22, MED29, MED8, MEF2B, MEF2D, MELK, MEPCE,
METTL13, METTL15, METTL16, METTL18, METTL25, METTL4, MFGE8, MFSD2A, MGAT2, MGME1, MGST3, MICU2, MIMS1, MIS18BP1, MISFA, MITD1, MIX23, MKKS, MLEC, MLH1, MMACHC, MMADHC, MMUT, MOB1A, MOCS3,
MPI, MRE11, MRM3, MRPL13, MRPL15, MRPL17, MRPL19, MRPL20, MRPL22, MRPL27, MRPL3, MRPL30, MRPL39, MRPL42, MRPL47, MRPL49, MRPL50, MRPL55, MRPL57, MRPL9, MRPS14, MRPS16, MRPS18C, MRPS23, MRPS24,
MRPS25, MRPS28, MRPS31, MRPS7, MRTO4, MSTO1, MSX2, MT1X, MTBP, MTCH1, MTERF3, MTF1, MTF2, MTFR1, MTHFD1, MTHFD2, MTIF3, MTMR9, MTR, MTRF1, MTRFR, MTRNR2L1, MTTP, MUC1, MYC,
MYH9, MYNN, MYO10, MYO1E, MZT2B, N4BP2L2, NABP1, NANP, NARF, NASP, NBR1, NCAPG, NCBP1, NCOA5, NCOA7, NCSTN, NDC80, NDRG1, NDUFA2, NDUFA7, NDUFAF1, NDUFAF4, NDUFAF5, NDUFB1, NDUFB5,
NDUFB9, NDUFC2-KCTD14, NDUFS1, NDUFS5, NDUFV3, NECAP2, NEGR1, NEK11, NEK8, NFE2L1, NFKBIA, NFKBIZ, NFX1, NFYC, NGRN, NIBAN2, NIT1, NKIRAS1, NKRF, NKTR, NME1, NME2, NMNAT1, NOA1, NOAZFP,
NOC3L, NOCT, NOL10, NOL11, NOP14, NOP58, NOSIP, NPAT, NPRL3, NRDC, NRDE2, NSL1, NSMCE1, NSUN3, NSUN6, NT5DC2, NUCB2, NUCKS1, NUDCD1, NUDCD2, NUDT19, NUDT5, NUFIP2, NUP133, NUP153,
NUP205, NUP214, NUP54, NUP58, NUP62, NUP98, NUS1, NXT1, OAT, OAZ1, ODAD4, ODR4, OGDH, OGT, OIP5, OLA1, ORC3, ORC5, ORC6, OSCP1, OSER1, OSGEP, OSMR, OSTF1, PAAF1,
PABIR1, PACSIN2, PAF1, PAFAH1B2, PAK1IP1, PALB2, PAN2, PANK3, PARK7, PARP2, PARP4, PBRM1, PCBD2, PCBP1, PCF11, PCIF1, PCLAF, PCM1, PCMTD1, PCNP, PCNX3, PCNX4, PDAP1, PDCD7, PDE12,
PDE7A, PDIA4, PDIA5, PDXP, PET117, PEX3, PEX39, PFDN1, PFDN2, PFKFB1, PGBD4, PGLS, PGM2L1, PGP, PHB2, PHC3, PHF12, PHF14, PHF5A, PHOSPHO2, PI4KB, PIBF1, PIDD1, PIGG, PIGT,
PIH1D1, PIK3C2A, PIKFYVE, PITRM1, PJA2, PJVK, PKIB, PKN2, PLAA, PLEKHG2, PLK2, PLK3, PLK4, PLS3, PMAIP1, PMF1, PMS2, PNN, PNO1, PNPLA4, PNPLA8, PNRC1, POLD3, POLDIP3, POLE3,
POLR1A, POLR2A, POLR2B, POLR2K, POLR2M, POLR3C, POLR3D, POLR3H, POMP, POP1, POU2F1, POU2F3, PPAN, PPAT, PPCDC, PPIA, PPID, PPIL3, PPIL4, PPIP5K2, PPM1B, PPM1G, PPOX, PPP1R13L, PPP1R15A,
PPP1R15B, PPP2R1A, PPP2R3C, PPP4R1, PPP4R3A, PPRC1, PPWD1, PQBP1, PRCC, PRDM10, PRDX3, PRKDC, PRKRA, PRMT3, PRORP, PROSER3, PRPF3, PRPF38B, PRPF40A, PRPF40B, PRR12, PRRC2C, PRRG2, PSEN1, PSMA3,
PSMA4, PSMA5, PSMB1, PSMB4, PSMC4, PSMC6, PSMD4, PSMD7, PSPC1, PSPH, PTCD1, PTCD2, PTGES3, PTGR2, PTK2B, PTMA, PTPN23, PTPN6, PTRHD1, PURB, PWP1, PWWP2A, R3HDM1, R3HDM2, RAB10,
RAB1A, RAB30, RAB34, RAB3GAP2, RAB5IF, RABGGTB, RABIF, RAD23A, RAD52, RAD54L2, RAF1, RANBP2, RANGAP1, RAPGEF6, RARS1, RARS2, RASA1, RB1, RBBP4, RBBP5, RBM12, RBM12B, RBM14, RBM18, RBM22,
RBM23, RBM25, RBM26, RBM28, RBM3, RBM39, RBM45, RBM5, RBM6, RBM8A, RBMX, RC3H2, RCC1, RCCD1, RDH10, RDH14, RECQL, REEP3, RELA, REPS1, RETSAT, REV3L, REXO5, RFT1, RFWD3,
RFX3, RGS2, RGS5, RHBDD3, RHOB, RIBC1, RIPK2, RLF, RLIM, RMI1, RNASEH1, RND1, RNF103, RNF113A, RNF115, RNF13, RNF139, RNF144B, RNF151, RNF181, RNF19B, RNF227, RNF43, RNMT, RO60,
RPAP2, RPE, RPF1, RPF2, RPL10A, RPL11, RPL12, RPL13, RPL13A, RPL14, RPL17, RPL17-C18orf32, RPL18A, RPL19, RPL23, RPL24, RPL26, RPL27, RPL29, RPL32, RPL34, RPL35, RPL35A, RPL36A-HNRNPH2, RPL36AL,
RPL37, RPL38, RPL39, RPL41, RPL5, RPL7A, RPL9, RPLP0, RPLP1, RPLP2, RPN1, RPP38, RPS10, RPS10-NUDT3, RPS12, RPS13, RPS14, RPS15, RPS15A, RPS16, RPS2, RPS20, RPS24, RPS27, RPS29,
RPS3, RPS3A, RPS4X, RPS6, RPS6KC1, RPS7, RPSA, RPTOR, RPUSD2, RPUSD4, RRAGA, RRAS, RRP15, RSL1D1, RSL24D1, RSPH3, RSRC2, RUNX2, RWDD2A, S100A1, S100A11, SACK1D, SAE1, SAP18, SAR1A,
SARS2, SART1, SAT1, SAV1, SAXO1, SBNO1, SCAF1, SCGB2B2, SCLT1, SDE2, SDHC, SEC22B, SEC23B, SEC23IP, SEC24A, SEC24C, SEC62, SECISBP2, SEM1, SEPHS1, SEPTIN2, SEPTIN7, SERAC1, SERINC1, SERP1,
SERPINE1, SERTAD1, SESN1, SESN2, SETD5, SETDB2, SF3B1, SF3B5, SFN, SFPQ, SFR1, SFT2D1, SFT2D2, SGMS2, SGO1, SGSM2, SHC1, SHOC2, SIL1, SIRT1, SIRT5, SIX5, SKA3, SKIC8, SKP1,
SLC16A13, SLC19A2, SLC1A5, SLC22A4, SLC25A28, SLC25A3, SLC25A32, SLC25A36, SLC25A44, SLC26A2, SLC30A6, SLC33A1, SLC35A4, SLC35B3, SLC35F5, SLC38A2, SLC38A6, SLC39A6, SLC3A2, SLC49A4, SLC4A7, SLC50A1, SLC6A2, SLC71A1, SLC75A1,
SLC7A11, SLC9A8, SLFN5, SLPI, SLTM, SLU7, SLX4IP, SMARCAD1, SMC1A, SMC5, SMCHD1, SMG5, SMIM14, SMIM15, SMU1, SNAPC5, SND1, SNRNP200, SNRNP70, SNRPA1, SNRPB, SNRPB2, SNRPC, SNRPD1, SNRPE,
SNRPG, SNX5, SOCS4, SOD1, SON, SP1, SP2, SP4, SPAG9, SPATA17, SPCS2, SPCS3, SPG11, SPG7, SPHK2, SPOPL, SPPL2A, SPSB2, SPTY2D1, SRCAP, SRFBP1, SRGAP3, SRP19, SRP9, SRSF1,
SRSF2, SRSF3, SRSF6, SRSF7, SSU72, STAG1, STAM, STARD4, STARD7, STAT1, STIL, STK26, STK40, STMP1, STPG2, STRAP, STT3B, STXBP1, STXBP3, STYXL1, SUCLA2, SUPT3H, SUPT5H, SUPV3L1, SUV39H2,
SYAP1, SYF2, SYNGR4, SYVN1, SZT2, TAF1, TAF12, TAF13, TAF1B, TAF2, TAF5, TAF7, TAOK3, TARS1, TARS2, TASOR, TATDN3, TBC1D17, TBC1D22A, TBC1D32, TBCE, TBK1, TBP, TBX3, TCERG1,
TCTA, TDG, TENT4B, TERF2IP, TEX30, TFB2M, TFG, TFIP11, TFRC, TGDS, TGS1, THADA, THAP1, THAP5, THAP9, THBS3, THEM4, THNSL1, THOC1, THOC6, THRAP3, THRB, THUMPD3, TIA1, TIAL1,
TIGD1, TIMELESS, TIMM10B, TIMM17A, TIMM9, TIMMDC1, TIPRL, TK2, TKFC, TLE3, TMA16, TMED10, TMEM126A, TMEM128, TMEM18, TMEM183A, TMEM186, TMEM187, TMEM238, TMEM242, TMEM259, TMEM33, TMEM39A, TMEM68, TMEM69,
TMEM79, TMPO, TMSB10, TMX4, TNFAIP8, TNFRSF10D, TNFSF9, TNIP1, TNRC6B, TNS4, TOB2, TOMM34, TOMM6, TOMM70, TOP1, TOP2A, TOPORS, TOR1AIP1, TP53, TP53BP2, TPD52L2, TPP2, TPR, TPRA1, TPX2,
TRA2A, TRA2B, TRAF7, TRAPPC2, TRAPPC2B, TRAPPC4, TRIB1, TRIM25, TRIM52, TRIM66, TRIP4, TRIP6, TRMO, TRMT10C, TRMT11, TRMT61B, TRNT1, TRPM7, TRUB2, TSEN2, TSG101, TSGA10, TSLIG1, TSLIG3B, TSPYL1,
TSPYL4, TSSK6, TTC1, TTC14, TTC17, TTC23, TTC27, TTC3, TTC31, TTC32, TTF2, TTI2, TTPAL, TUBA1B, TUBB4B, TUFT1, TXLNA, TXLNG, TXN, TXNIP, TYW3, UBA2, UBA6, UBAC2, UBAP2,
UBE2C, UBE2M, UBE2S, UBE2T, UBE2V2, UBE2Z, UBFD1, UBLCP1, UBQLN1, UBQLN4, UBR3, UBR4, UBR5, UBXN2A, UCHL5, UEVLD, UFM1, UGGT1, UGGT2, UGP2, UMPS, UPF3A, UQCC1, UQCC6, UQCRQ,
UROD, USE1, USF1, USO1, USP1, USP15, USP24, USP40, USP42, USP48, USP53, USP54, USP8, USPL1, UTP14A, UTP20, UTP25, UTP3, UXT, VAMP1, VAMP4, VCPKMT, VMP1, VPS13B, VPS25,
VPS26C, VPS33B, VPS35, WARS2, WASL, WBP11, WDHD1, WDR1, WDR11, WDR25, WDR33, WDR37, WDR4, WDR43, WDR44, WDR48, WDR73, WDR74, WDR75, WDR82, WDR89, WSB1, XBP1, XRCC2, XRCC4,
XRN1, XRN2, XRRA1, YAE1, YBX1, YIPF3, YIPF4, YIPF7, YJU2, YME1L1, YTHDF3, ZAR1L, ZBED6, ZBED8, ZBTB10, ZBTB37, ZBTB4, ZBTB43, ZBTB5, ZBTB6, ZC3H10, ZC3H11A, ZC3H13, ZC3H15, ZC3H6,
ZC3HC1, ZCCHC7, ZCCHC9, ZCWPW1, ZCWPW2, ZDHHC12, ZEB1, ZFAND3, ZFAND5, ZFAT, ZFP36L2, ZFP91, ZFP91-CNTF, ZFYVE16, ZFYVE27, ZGRF1, ZMPSTE24, ZMYM5, ZMYND12, ZMYND8, ZNF121, ZNF133, ZNF143, ZNF16, ZNF189,
ZNF2, ZNF207, ZNF300, ZNF302, ZNF326, ZNF335, ZNF33A, ZNF33B, ZNF397, ZNF407, ZNF460, ZNF514, ZNF524, ZNF558, ZNF562, ZNF585B, ZNF587B, ZNF598, ZNF621, ZNF654, ZNF669, ZNF670, ZNF670-ZNF695, ZNF674, ZNF678,
ZNF687, ZNF692, ZNF695, ZNF706, ZNF721, ZNF749, ZNF75A, ZNF770, ZNF785, ZNF79, ZNF805, ZNF821, ZNF830, ZNF837, ZNF92, ZNFX1, ZNHIT6, ZSWIM1, ZSWIM7, ZUP1, ZWILCH, ZZEF1, ZZZ3

Transcription factor: SNAPC1 (small nuclear RNA activating complex polypeptide 1)
